# short QT syndrome 7

Organism: Homo sapiens
Source: GenCC gene-disease validity submissions

Genes (1):
- SLC4A3 (solute carrier family 4 member 3): moderate (autosomal dominant, Ambry Genetics); strong (autosomal dominant, Labcorp Genetics (formerly Invitae)) PMID:29167417; strong (autosomal dominant, PanelApp Australia) PMID:29167417 PMID:34557911

Identifier: MONDO:0859368
